Organism: Rattus norvegicus
Source: Rat Genome Database disease ontology annotations
Further genes annotated only to more specific terms: 419
Evidence codes: ISO sequence orthology; ISS sequence or structural similarity

Genes annotated directly (40):
- Kmt2a (lysine methyltransferase 2A): ISO PMID:8361504
- Bcl2 (BCL2, apoptosis regulator): ISO from CTD PMID:26239085
- Malt1 (MALT1 paracaspase): ISO PMID:12560219
- Ephx1 (epoxide hydrolase 1): ISO from CTD PMID:11406608; ISO PMID:11406608
- Mtrr (5-methyltetrahydrofolate-homocysteine methyltransferase reductase): susceptibility, ISO PMID:15159311
- Fcgr2a (Fc gamma receptor 2A): disease progression, ISO PMID:25850245
- Rad54b (RAD54 homolog B): ISO from CTD; ISO from OMIM; ISO from ClinVar PMID:28492532
- Fpgs (folylpolyglutamate synthase): ISO from CTD PMID:17119116
- Adnp (activity-dependent neuroprotector homeobox): ISO from ClinVar PMID:24531329
- Mtss1 (MTSS I-BAR domain containing 1): ISS from MouseDO
- Cd79b (CD79b molecule): treatment, ISO PMID:19633198
- S1pr2 (sphingosine-1-phosphate receptor 2): ISS from MouseDO
- Bhmt (betaine-homocysteine S-methyltransferase): ISO from CTD PMID:17119116
- Ccnd1 (cyclin D1): susceptibility, ISO PMID:25169547
- Bcl10 (BCL10, immune signaling adaptor): ISO from CTD; ISO from OMIM
- Mthfr (methylenetetrahydrofolate reductase): ISO from CTD PMID:17488658
- Csf2 (colony stimulating factor 2): ISO from CTD PMID:11486401
- Chek2 (checkpoint kinase 2): ISO from ClinVar PMID:10617473; ISO from CTD PMID:26506619
- B2m (beta-2 microglobulin): ISO from ClinVar
- Tyms (thymidylate synthetase): ISO from CTD PMID:16365025
- Bcl6 (BCL6, transcription repressor): ISO from CTD PMID:25543051
- Rad54l (RAD54 like): ISO from CTD; ISO from OMIM; ISO from ClinVar PMID:25741868
- Cbs (cystathionine beta synthase): ISO from CTD PMID:17119116
- Braf (B-Raf proto-oncogene, serine/threonine kinase): ISO from ClinVar PMID:12068308
- Tmem260 (transmembrane protein 260): disease progression, ISO PMID:24831772
- Csf3 (colony stimulating factor 3): ISO from CTD PMID:11911406
- Tp53 (tumor protein p53): ISO from ClinVar PMID:10629033
- Cyp2e1 (cytochrome P450, family 2, subfamily e, polypeptide 1): ISO from CTD PMID:11406608
- Cd40 (CD40 molecule): treatment, ISO PMID:19636010
- Ctla4 (cytotoxic T-lymphocyte-associated protein 4): susceptibility, ISO PMID:15114591
- Tars2 (threonyl-tRNA synthetase 2, mitochondrial): ISO from ClinVar PMID:25741868
- Pon1 (paraoxonase 1): susceptibility, ISO PMID:12139735
- Prf1 (perforin 1): ISO from CTD; ISO from OMIM; ISO from ClinVar PMID:11179007
- Shmt1 (serine hydroxymethyltransferase 1): ISO from CTD PMID:17119116
- Igf2r (insulin-like growth factor 2 receptor): ISO PMID:29940770
- Icam1 (intercellular adhesion molecule 1): ISO PMID:7686390
- Anxa7 (annexin A7): ISO PMID:17708571
- Tfrc (transferrin receptor): ISO from CTD PMID:16904380
- Gpx1 (glutathione peroxidase 1): treatment, ISO PMID:25016003
- RT1-Db1 (RT1 class II, locus Db1): ISO from CTD PMID:22096508

Disease: non-Hodgkin lymphoma
A lymphoma that is characterized as any kind of lymphoma except Hodgkin's lymphoma.
Identifier: DOID:0060060
Synonyms: diffuse lymphoma; diffuse lymphomas; diffuse mixed cell lymphoma; diffuse mixed-cell lymphomas; diffuse mixed small and large cell lymphoma; Diffuse Small Cleaved Cell Lymphoma
Parent terms: is a lymphoma
Child terms with annotated genes: T-cell non-Hodgkin lymphoma (171); B-cell lymphoma (333)
